Organism: Mus musculus
Source: DoRothEA, low-confidence levels D and E
Confidence scale: A (highest, curated) to E (lowest, predicted from motifs or co-expression)

Confidence E, negative mode of regulation (210):
Ado, Akirin1, Amd1, Amd2, Arfgap3, Armc8, Arxes1, Arxes2, Atp2a2, Babam2, Baz1b, Bcas2, Bcor, Cdadc1, Cebpz, Cfap97, Chmp1b, Chordc1, Chsy1, Cmtm6, Coq10b, Cpsf2, Crem, Cth, D5Ertd579e,
Dctn4, Ddit3, Ddx18, Ddx19a, Ddx19b, Ddx24, Ddx6, Dhx29, Dnajb6, Dnajc27, Dnm1l, Dnttip2, Dph3, Dynll2, Dyrk3, Dzip1, E2f6, Eif2ak3, Eif2s1, Eif4a3, Eif4a3l1, Eif4a3l2, Emd, Eola1, Fbxo45,
Ficd, Fosl2, Fubp3, Fyttd1, G3bp2, H2az2, Hbs1l, Hcfc2, Herpud1, Hipk1, Hnrnph2, Hnrnpll, Hnrnpu, Hoxa10, Hspa13, Ibtk, Ice1, Id2, Idi1, Irf2bpl, Irgq, Isg20l2, Jmjd6, Josd1, Kbtbd8,
Klhl15, Kpna3, Kpna6, Larp1b, Lonrf2, Lysmd3, Mageh1, Map9, Mapk1ip1, Mapk1ip1l, Mapre1, Mat2a, Mbd5, Mcmbp, Mecp2, Mef2d, Mims1, Mis12, Moap1, Morf4l2, Mrfap1, Msantd4, Msh6, Mtf1, Mtmr6,
Mtmr9, Naa50, Naf1, Nap1l5, Ndel1, Ndufaf4, Nfil3, Ngrn, Nkiras1, Nkrf, Nkx3-1, Noazfp, Nol11, Nr4a2, Nscme3l, Nup58, Nup98, Nus1, Nxt1, Odc1, Ogfod1, Ostm1, Paqr3, Pde12, Pdk1,
Phf20, Phf20l1, Piga, Pitpnb, Pja2, Plekha2, Polr2k, Ppp1r15b, Ppp1r2, Prkar1a, Prkra, Prmt9, Prps1, Prps1l3, Psmc6, Psmd10, Ptp4a1, Rab21, Rab28, Rab3a, Rabep1, Ranbp2, Rbm12, Rbmx, Rbmxl1,
Riox1, Rnf11, Rnf139, Rnf41, Rraga, Rrn3, Rybp, Sar1a, Sde2, Setx, Skp1, Slc25a32, Slc25a44, Slc33a1, Slc4a7, Slc72a1, Slmap, Smarca5, Smndc1, Snapc1, Snapc1l, Snapc5, Spart, Spty2d1, Srsf3,
Stip1, Suco, Syncrip, Taf5l, Taf9b, Tars1, Tasor2, Thumpd3, Timm10b, Tiparp, Tmem39a, Tob2, Top1, Trp53rka, Trp53rkb, Tsen15, Txndc11, Ube2a, Ube2v2, Ubqln2, Usp37, Usp38, Usp42, Vps37a, Wdr82,
Yme1l1, Ypel5, Ythdf3, Zbtb11, Zbtb21, Zfand6, Zfp872, Zfr, Zfy1, Zfy2

Transcription factor: Gzf1 (GDNF-inducible zinc finger protein 1)
